Organism: Homo sapiens
Source: Enrichr library Rare Diseases AutoRIF ARCHS4 Predictions
Set type: genes associated with a disease
Resource: https://amp.pharm.mssm.edu/geneshot/

Genes (200):
MAP2K3 FCGRT MAPKAPK2 FCER1G GRN ACSL1 LAPTM5 EHD1 PRKCD SLC15A3 TCIRG1 TNFAIP2 TICAM1 GADD45B RIN3 BATF LILRB1 GPSM3 SQOR TLR2 SLAMF1 ARPC1B SOCS1 TNFSF9 ITGAX
DUSP2 PIM3 PIK3AP1 RASSF5 GPR132 IFI35 CH507-9B2.1 SLC2A6 DOCK2 SIGLEC9 PARP14 PPP1R18 DHX58 TNFRSF14 NCF2 PLAUR GBP2 PTPN1 RHOG LILRB2 UNC93B1 TNF MX1 PSAP IRF5
NLRC5 PTPN6 TRIM25 CD163 SLAMF7 BCL3 GRAMD1A HELZ2 GNAI2 LPXN ISG20 CASP4 TYMP SIGLEC1 STX11 CCL3L3 C1QC IL10RA IER3 CTSH SERPINB8 OGFR ELF4 STAT5A MAN2B1
AOAH TNFAIP8 AMPD3 CEBPB ADORA2A PIK3R5 EMP3 HLA-A LGALS9 HCK RNF19B SPI1 IFI30 IL27 LAP3 GPR84 ZNFX1 TMEM127 IL15RA LYN AP5B1 FTL PARP12 CYBA NCKAP1L
CD40 IFIT3 C3AR1 CAPG NINJ1 ARID5A CTSS HLA-DPB1 EPSTI1 HCLS1 TRAF1 IL1RN TAP1 ICAM1 PLEK MX2 OAS2 SBNO2 HLA-DRB1 NOD2 PLEKHO2 TNIP1 NFKBIE TRIM21 MMP19
HLA-DMB METRNL HLA-E HLA-DRB3 ADGRE2 SIRPA SLC43A2 CYTH4 CYTH1 CD68 LCP1 EMILIN2 RUNX3 FERMT3 RAB7B APOL3 OSCAR TOM1 CD274 DRAM1 CCR5 LCP2 LSP1 SAMSN1 ADA2
CD48 C1QA LITAF PFKFB3 IFIH1 HLA-B ELL SOCS3 OAS1 THEMIS2 SPHK1 CSK CD86 IRF7 ADPRH RPS6KA1 TNFRSF1B NFKB1 LILRB4 CCL3 IRF9 MGAT1 GMIP MYO1G CD53
PARP10 SHFL CCRL2 AIF1 RELB NIPAL4 IRAK2 ARAP1 STAT6 CD4 ZC3H12A IRF1 TYROBP PML MSC CTSZ PLEKHO1 LACTB VAV1 CCR1 MYO9B MOB3C PILRA NFKB2 OASL

Gene set: Papillon Lefevre syndrome
